calcitonin receptor binding
Canis lupus familiaris, Gene Ontology annotations

Binding to a calcitonin receptor.

Identifier: GO:0031716
Parent terms: is a G protein-coupled receptor binding
Aspect: molecular function
Evidence codes: IBA biological aspect of ancestor; IEA electronic annotation

Genes annotated directly (5):
- CALCA (calcitonin related polypeptide alpha): enables, IEA; IBA
- CALCB (calcitonin-related polypeptide beta): enables, IBA; IEA
- CRSP-2 (calcitonin receptor-stimulating peptide-2): enables, IBA; IEA
- CRSP-3 (calcitonin receptor-stimulating peptide 3): enables, IBA; IEA
- CRSP-4 (calcitonin receptor-stimulating peptide 4): enables, IEA
